optic nerve morphogenesis
Homo sapiens, Harmonizome dataset GO Biological Process Annotations 2023

The process in which the anatomical structure of the optic nerve is generated and organized. The sensory optic nerve originates from the bipolar cells of the retina and conducts visual information to the brainstem. The optic nerve exits the back of the eye in the orbit, enters the optic canal, and enters the central nervous system at the optic chiasm (crossing) where the nerve fibers become the optic tract just prior to entering the hindbrain. (Gene Ontology, GO_0021631)

Link: http://amigo.geneontology.org/amigo/term/GO_0021631
Set type: biological process
Association: gene-biological process associations from curated gene annotations
Measurement: association by literature curation

Genes (2):
CHRNB2, PAX2
